Phenotype: bone mineralization
Species: Danio rerio
Database: ZFIN single-gene phenotypes, by affected structure or process
Description: The deposition of hydroxyapatite, a form of calcium phosphate with the formula Ca10(PO4)6(OH)2, in bone tissue.
Identifier: GO:0030282
Parent terms: is a biomineral tissue development; is a animal gross anatomical part developmental process; part of ossification
Child terms with annotated genes: bone mineralization involved in bone maturation (1)
Aspect: biological process

Genes whose perturbation gives this phenotype (34):
- abcc6a (ATP binding cassette subfamily C member 6a): (increased occurrence) abcc6a<hu4958/+> ZDB-PUB-150312-4; (increased occurrence) abcc6a<hu4958/hu4958> ZDB-PUB-150312-4; (spatial distribution of a process) abcc6a<elu15/elu15> ZDB-PUB-210327-5
- atp2b1a (ATPase plasma membrane Ca2+ transporting 1a): (disrupted) zf131Tg + MO2-atp2b1a ZDB-PUB-130207-7
- atp6v1h (ATPase H+ transporting V1 subunit H): (disrupted) atp6v1h<la439/+> ZDB-PUB-170206-6; (disrupted) atp6v1h<la439/la439> ZDB-PUB-170206-6; (decreased occurrence) atp6v1h<la439/la439> ZDB-PUB-170206-6
- bmp1a (bone morphogenetic protein 1a): (increased process quality) bmp1a<sa2416/sa2416> ZDB-PUB-180808-7
- bncs: (delayed) bncs<l05/l05> ZDB-PUB-131010-6
- cfdp1 (chromatin remodeling protein CFDP1): (decreased process quality) AB + MO1-cfdp1 ZDB-PUB-171107-6
- chd7 (chromodomain helicase DNA binding protein 7): (process quality) AB + MO1-chd7 ZDB-PUB-120301-9
- col1a1a (collagen, type I, alpha 1a): (disrupted) col1a1a<dc124/+> ZDB-PUB-170508-2; (decreased process quality) col1a1a<tt281/tt281> ZDB-PUB-180808-7
- col1a1b (collagen, type I, alpha 1b): (increased process quality) col1a1b<dmh29/+> ZDB-PUB-180808-7
- col1a2 (collagen, type I, alpha 2): (increased process quality) col1a2<dmh15/+> ZDB-PUB-180808-7
- col27a1a (collagen, type XXVII, alpha 1a): (disrupted) WT + MO1-col27a1a + MO2-col27a1a ZDB-PUB-100105-32
- enpp1 (ectonucleotide pyrophosphatase/phosphodiesterase 1): (process quality) enpp1<hu4581/hu4581> ZDB-PUB-140608-4; (process quality) enpp1<hu4581/hu4581>; zf336Tg ZDB-PUB-140608-4; (increased process quality) enpp1<hu4581/hu4581> ZDB-PUB-121220-19; 1 more
- entpd5a (ectonucleoside triphosphate diphosphohydrolase 5a): (disrupted) entpd5a<hu3718/hu3718> ZDB-PUB-121220-19
- gnav1 (guanine nucleotide binding protein (G protein) alpha v1): (decreased process quality) gnav1<uk10/uk10> (AB/TU) ZDB-PUB-240511-4
- golgb1 (golgin B1): (increased occurrence) golgb1<sa11389/sa11389> ZDB-PUB-171103-13; (increased occurrence) golgb1<bsl077/bsl077> ZDB-PUB-171103-13
- mst1 (macrophage stimulating 1): (delayed) mst1<t34230/t34230> ZDB-PUB-120718-23
- mst1rb (macrophage stimulating 1 receptor b): (delayed) WT + MO2-mst1rb ZDB-PUB-120718-23; (delayed) WT + MO3-mst1rb ZDB-PUB-120718-23
- nfybb (nuclear transcription factor Y, beta b): (disrupted) WT + MO1-nfybb ZDB-PUB-090518-22
- nr3c1 (nuclear receptor subfamily 3, group C, member 1 (glucocorticoid receptor)): (decreased process quality) nr3c1<zf3372/zf3372> (AB) ZDB-PUB-200212-17
- pappaa (pregnancy-associated plasma protein A, pappalysin 1a): (decreased process quality) pappaa<p170/p170> ZDB-PUB-200422-126
- plod2 (procollagen-lysine, 2-oxoglutarate 5-dioxygenase 2): (increased process quality) plod2<sa1768/sa1768> ZDB-PUB-180808-7
- pls3 (plastin 3 (T isoform)): (disrupted) zf195Tg + MO2-pls3 ZDB-PUB-131107-1
- ppp2r3b (protein phosphatase 2, regulatory subunit B'', beta): (disrupted) ppp2r3b<u1001/u1001> ZDB-PUB-230427-56
- pthlha (parathyroid hormone-like hormone a): (decreased process quality) WT + MO1-pthlha ZDB-PUB-120706-19
- shox (shox homeobox): (decreased process quality) WT + MO1-shox ZDB-PUB-141209-13
- slc10a7 (solute carrier family 10 member 7): (disrupted) WT + MO1-slc10a7 ZDB-PUB-180609-12
- slc40a1 (solute carrier family 40 member 1): (decreased occurrence) slc40a1<tp85c/tp85c> ZDB-PUB-160519-28
- smoc2 (SPARC related modular calcium binding 2): (disrupted) WT + MO2-smoc2 ZDB-PUB-120105-12
- sox10 (SRY-box transcription factor 10): (delayed) sox10<m618/m618> ZDB-PUB-250111-4; (delayed) sox10<ci3020/ci3020> ZDB-PUB-250111-4
- sp7 (Sp7 transcription factor): (decreased occurrence) sp7<zf3239/zf3239> (AB) ZDB-PUB-200103-1
- stat3 (signal transducer and activator of transcription 3 (acute-phase response factor)): (decreased occurrence) stat3<stl27/stl27> ZDB-PUB-170222-3
- tmem165 (transmembrane protein 165): (disrupted) WT + MO2-tmem165 ZDB-PUB-150123-8
- trpv6 (transient receptor potential cation channel, subfamily V, member 6): (decreased process quality) trpv6<t25927/t25927> ZDB-PUB-110628-15
- ucmab (upper zone of growth plate and cartilage matrix associated b): (disrupted) KOLN + MO1-ucmab ZDB-PUB-110816-20; (disrupted) KOLN + MO2-ucmab ZDB-PUB-110816-20
